Irf2 (interferon regulatory factor 2)
Mus musculus, UniBind robust binding sites

Method: ChIP-seq peaks with a well-placed motif match, within 1000 bases of a transcription start site; from most of the collection's experiments

Genes with a site, most supported first (1327):
Mrpl30, Mitd1, Gm38211, Gm31812, Stat1, Gm20257, Cflar, Lrrfip1, Scly, Twist2, Dusp28, Ccnt2, 2900009J06Rik, Dyrk3, Elk4, Ddx59, 9230116N13Rik, Ptgs2os2, Rnf2, Mr1, Tor1aip1, Cacybp, 4933417C20Rik, Cenpl, Dars2,
Suco, Ddr2, Usf1, Dusp10, 1700056E22Rik, Mtarc2, ENSMUSG00000099208, Zup1, Ascc3, Gopc, Gstt1, Ncln, Washc4, Rtcb, Fbxo7, ENSMUSG00000097692, Dram1, ENSMUSG00000079183, Gm35722, Rab3ip, ENSMUSG00000112627, Tmbim4, Tbk1, Gm48878, Rbms2,
Stat2, Dbnl, Pnpt1, Rars1, Rack1, Gm25296, Irgm1, Gm12185, Tgtp1, Tgtp2, Or2v1, Ifi47, Carinh, Rapgef6, Irgm2, Igtp, Zfp39, ENSMUSG00000086063, Top3a, Smcr8, Xaf1, Ankfy1, Slfn9, Slfn8, Brip1,
Brip1os, Trim25, Tmem100, Cbx1, Cdk12, Hap1, Dhx58, Ifi35, ENSMUSG00000065251, Gna13, Gm11696, Septin9, Rnf213, P4hb, Laptm4a, Rsad2, Cmpk2, Nampt, Atxn7l1, Scfd1, Mis18bp1, Psma3, Tmem229b, Sptlc2, Wars1,
Mir203, Tasor2, Akr1c14, Lgals8, Ggps1, Arid4b, Gli3, Inhba, Hfe, H4c1, Serpinb9, Psmg4, Tfap2a, Hivep1, Phactr1, Gadd45g, Thoc3, Idnk, Gm48295, Zfp455, Tent4a, Erap1, Rfesd, ENSMUSG00000114366, Mef2c,
Atg10, Arsb, Gm47210, Tnpo1, Gm35215, ENSMUSG00000114656, Il3ra, Thrb, Rtraf, Nudt13, Gm26660, Gm49342, Pnp, Psme1, Rnf31, Psme2, Parp4, Cpap, Phf11d, Rb1, Lrch1, Tpt1, Gm4285, Gpalpp1, Nufip1,
4930431P22Rik, Dgkh, Gm8705, Angpt1, ENSMUSG00000097805, Rnf139, Gm49356, Parp10, 1110038F14Rik, Apobec3, Zc3h7b, Ppp6r2, Lrrk2, Tmbim6, Socs1, Zc3h7a, Gm6440, Ranbp1, Trmt2a, Rtp4, Lpp, Lsg1, Parp14, Parp9, Dtx3l,
Pla1a, Timmdc1, Mx2, B230307C23Rik, ENSMUSG00000097874, Tfb1m, 1700102H20Rik, Zfp160, Zfp945, Gm17382, Srsf3, Gm16196, Cmtr1, Daxx, BC051226, Tapbp, Gm19412, Tap1, Psmb9, Psmb8, Tap2, Gm20496, Abhd16a, H2-D1, H2-Q4,
ENSMUSG00000079505, H2-T24, H2-T23, H2-T22, Gm6034, H2-T10, ENSMUSG00000092277, 2410017I17Rik, H2-T7, ENSMUSG00000092457, Trim26, H2-M3, Gm25135, Clic5, Fer, Rab12, ENSMUSG00000097154, Eif2ak2, Kif5b, ENSMUSG00000117359, Taf7, Gm23205, Dcp2, Iigp1c, Gm4841,
F830016B08Rik, Iigp1, Seh1l, Gm26910, Tcf4, Dym, ENSMUSG00000118152, Tcirg1, Map3k11, Pcnx3, Gm50315, Syvn1, Men1, Polr2g, Anxa1, Smarca2, Jak2, Cd274, Atad1, Ifit3, Ifit3b, Ifit1, Ifit1bl2, Pcgf5, Cutc,
Cox15, Acsl5, Tcf7l2, Casp7, Il15ra, Ciz1, St6galnac4, ENSMUSG00000085397, ENSMUSG00000083449, Rbm43, Nmi, Ifih1, Gm14463, Ube2l6, Fnbp4, Lrrc4c, Gm10800, Prrg4, Rcn1, Tmem87a, Ganc, B2m, Dtwd1, Fam227b, Sppl2a,
Morrbid, Sec23b, Rbck1, Mmp24os1, Pltp, Znfx1, Zfas1, Gm25878, ENSMUSG00000098430, Ube2v1, Mocs3, Dpm1, ENSMUSG00000093752, Zbp1, Psma7, Ss18l1, Ogfr, Helz2, Il7, Gm16685, Cyp7b1, Cp, Gnb4, Bltp1, Afg2a,
Nudt6, Ppm1l, Ctso, Slc25a44, Adar, Psmb4, Rfx5, ENSMUSG00000084846, Lysmd1, Scnm1, Rnf115, Polr3c, Gm42679, Nras, Mov10, Lrif1, Csf1, Gbp5, Gbp7, Gbp3, Gbp2, Ifi44, Pigk, Casp8ap2, C9orf72,
ENSMUSG00000084828, Rigi, Tdrd7, Smc2, Smc2os, Plin2, Cdkn2b, Pde4b, Cdkn2c, Tlr12, Dnajc8, Gpatch3, Tmco4, Pramel12, Tnfrsf14, Isg15, Nub1, Gm10463, Tmem128, Fam114a1, Mir574, Tmem33, Gm40314, Cox18, Cdkl2,
Cxcl10, Scarb2, Aff1, Gm43302, Gbp6, Gbp11, Ccdc18, Tmed5, Ep400, Pus1, Gm57857, Oasl2, Wsb2, Oas3, Gm43069, Oas1c, Oas1b, Gm42917, Lrwd1, Alkbh4, Plod3, Znhit1, Trim56, Mad1l1, Gm43378,
Ptcd1, Cpsf4, Pomp, ENSMUSG00000106734, Samd9l, Lncpint, Akr1b1, Tmem140, Zc3hav1, Parp12, 4930599N23Rik, Ssbp1, Snx10, Nod1, Herc6, Vamp5, Dusp11, 4930553P18Rik, A430078I02Rik, Isy1, Bid, Usp18, Gm44148, Apobec1, C1ra,
Cdca3, Usp5, Tapbpl, Parp11, Clec2d, Etv6, Tuba3b, Mill2, Nfkbid, ENSMUSG00000104113, ENSMUSG00000093153, Gm45713, Flt3l, Spty2d1, Gm32031, Atp10a, AU020206, Isg20, Whamm, Il18bp, Trim21, Trim34a, Trim12c, Trim30a, Trim30d,
Gm44777, Arl6ip1, Xpo6, Mvp, Stx4a, Nsmce4a, Ptpre, Ifitm3, Slc25a22, ENSMUSG00000054822, Sfrp1, Tti2, Snord13, Cyp4v3, Tlr3, Gm45542, Irf2, Gm16675, Ddx60, Gm45418, Tmem192, Bst2, Slc10a7, Lsm6, Otud4,
Smarca5, N4bp1, Cyld, Ca7, Psmb10, Mlkl, Tmem170, Foxf1, Piezo1, Casp4, Casp12, Birc2, Shfl, Gm39317, Ets1, Tbrg1, Vwa5a, Nnmt, Psma4, AY074887, ENSMUSG00000097111, Gm39388, Xrn1, ENSMUSG00000097777, Armc8,
Gm38297, Dnajc13, Gm37563, Uba7, Azi2, Nktr, Gripap1, Fmr1, ENSMUSG00000098736, Amer1, Chmp1b2, Tent5d, Tceanc, ENSMUSG00000087677, Sulf1, Terf1, Ly96, Slc9a2, Mrps9, 9330175M20Rik, Nabp1, Als2, Bmpr2, Pard3b, ENSMUSG00000102140,
Pikfyve, Acadl, Ikzf2, Bard1, Ttll4, Glrp1, Ndufa10, Rnf152, Gm17634, Kdsr, Clasp1, Inhbb, Gm37949, Ube2t, Dennd1b, Swt1, Trmt1l, Rnasel, Glul, Teddm2, Mir8114, Tor1aip2, Tor3a, Nme7, Blzf1,
Tomm40l, B4galt3, Ifi204, Ifi211, Ifi205, Drc8, Tfb2m, Cnst, Lin9, Tmem63a, Nvl, Cnih4, ENSMUSG00000089429, Aida, Brox, Hlx, Atf3, Traf5, Gm26879, Hhat, Cd46, Ulbp1, Lrp11, Katna1, ENSMUSG00000111165,
Fbxo30, ENSMUSG00000097007, Hivep2, ENSMUSG00000019865, Vta1, Cited2, Abracl, E030030I06Rik, Gm40614, L3mbtl3, Rspo3, Calhm6, Crybg1, ENSMUSG00000075162, Msl3l2, Ranbp2, P4ha1, Anapc16, Ascc1, Unc5b, Vps26a, Rufy2, Fam13c, Agpat3, ENSMUSG00000112641,
ENSMUSG00000104429, Tcp11l2, Utp20, Cdk17, Ube2n, Csrp2, Gm48851, Gm28592, Cnot2, Gm31593, Cand1, Gns, Mirlet7i, ENSMUSG00000112237, ENSMUSG00000040195, ENSMUSG00000087163, Esyt1, Gm29585, Gm31793, Pik3ip1, Gm12592, Hus1, Fignl1, Sec61g, Meis1,
Actr2, ENSMUSG00000085167, Gm12108, Insyn2b, Mat2b, Ebf1, Gm37695, Flt4, Zfp354c, Col23a1, 9530068E07Rik, Fnip1, Hint1, Llgl1, Cox10, ENSMUSG00000087497, Ntn1, Rpl26, Per1, Plscr3, Eif5a, Cxcl16, Zmynd15, Supt6, Sdf2,
Lgals9, Ksr1, ENSMUSG00000064856, Pex12, Tubd1, Rps6kb1, Smg8, Msi2, C030037D09Rik, Spop, ENSMUSG00000085578, 4833417C18Rik, Hoxb5os, ENSMUSG00000075589, ENSMUSG00000085586, ENSMUSG00000093004, Med1, Erbb2, Smarce1, Tmem106a, Rdm1, ENSMUSG00000065767, ENSMUSG00000064702, Atxn7l3, Dcakd,
Abca9, Abca5, Mfsd11, Srsf2, Lgals3bp, Bahcc1, Cybc1, Foxk2, Asxl2, 1110002L01Rik, 1700022H16Rik, Rock2, Gm48896, Rps7, Sos2, Gm47290, Gm48866, Dhrs7, Gm39473, ENSMUSG00000112545, Actn1, Irf2bpl, Tmed8, Samd15, Ahsa1,
Vipas39, ENSMUSG00000106561, Ptpn21, Ifi27, Gsc, ENSMUSG00000114826, Vrk1, Wdr25, Dync1h1, Gm35558, Akr1c20, Gm35413, Stard3nl, Gm42683, H2ac13, H2bc13, H3c10, ENSMUSG00000105014, Gm48356, C230035I16Rik, ENSMUSG00000113440, H2bc8, H2ac8, ENSMUSG00000104771, H2bc4,
H2bc3, H2ac5-ps, ENSMUSG00000106595, BC005537, Foxc1, ENSMUSG00000100760, Gcnt2, Pak1ip1, Mcur1, Jarid2, Secisbp2, Ctla2b, Gm49392, ENSMUSG00000076246, Zfp935, ENSMUSG00000102282, Ctsl, Lpcat1, Slc12a7, ENSMUSG00000089940, Fam151b, Ppwd1, Cenpk, Pde4d, Parp8,
Slmap, Arf4, ENSMUSG00000090861, Sfmbt1, Samd4, Gm49149, Fbxo34, Tox4, Rab2b, Gm8894, Dleu2, ENSMUSG00000102151, Gm37820, Wdfy2, Mir8098, Kif13b, Fndc3a, Itm2b, Cog3, Wbp4, Elf1, ENSMUSG00000114980, Obi1, Farp1, Dab2,
Fyb1, Rictor, Nadk2, Rai14, 4930556M19Rik, Npr3, Gm5144, Cdh10, ENSMUSG00000084873, Ropn1l, Gm49208, Gm32618, Gm49077, Oxr1, ENSMUSG00000097232, Ebag9, ENSMUSG00000115563, Enpp2, Mtbp, Mrpl13, Zhx2, ENSMUSG00000097493, Efr3a, Phf20l1, ENSMUSG00000116289,
Ptk2, Gm49066, Them6, Gsdmd, Zfp707, Apol9a, Triobp, Tmem184b, Gtpbp1, ENSMUSG00000064409, Pmm1, Snu13, Tspo, Arhgap8, Gm20556, Tbc1d22a, Slc38a2, Gm38144, Vdr, Tmem106c, 4930578M01Rik, Larp4, ENSMUSG00000100084, Slc11a2, Gm5475,
Aaas, Gm36246, Hoxc9, Cbx5, Trap1, Litaf, Rsl1d1, 2610020C07Rik, Bfar, Pphln1-ps1, AA914427, Slc25a1, Tango2, Cdc45, Ufd1, B3gnt5, 2510009E07Rik, Senp2, Il1rap, Cox17, ENSMUSG00000095464, Arhgap31, 4932412D23Rik, Nectin3, 4930453N24Rik,
Hspa13, Cxadr, Mir155hg, Gabpa, Atp5pf, App, A930006K02Rik, Gm49626, Gm49625, Atp5po, ENSMUSG00000087190, Chaf1b, Chd1, Rgmb, ENSMUSG00000049202, Zfp944, Zfp758, Zfp213, Mrps34, Nme3, Eme2, ENSMUSG00000117007, Btbd9, Gm50240, Wiz,
Cyp4f41-ps, Zfp472, Zfp952, Ndufa7, Rps28, H2-K1, H2-Q7, Gnl1, Prr3, H2-T13, 9130008F23Rik, Cenpq, Mmut, Runx2, Spats1, Slc35b2, Hsp90ab1, Slc29a1, Cul9, Usp49, Kat2b, Hdgfl2, Pja2, Twsg1, Ankrd12,
Eml4, Srbd1, Mcfd2, Cul2, ENSMUSG00000063087, Osbpl1a, Gm49970, Zfp521, Mocos, Celf4, ENSMUSG00000117638, Gm49980, Gypc, ENSMUSG00000065145, Ndfip1, Nr3c1, Fem1c, Csnk1g3, Isoc1, Mppe1, Smad7, Gm20544, Pstpip2, Tmx3, Cpt1a,
Kmt5b, Pitpnm1, Sac3d1, Slc3a2, Ttc9c, Asrgl1, ENSMUSG00000024658, Tle4, Vps13a, ENSMUSG00000046388, Ostf1, Klf9, Mamdc2, Gm16216, A930007I19Rik, Ermp1, Fas, Kif20b, Sorbs1, Ccnj, Slf2, Pdcd4, Frmd4a, Trdmt1, Skida1,
Msrb2, Pdss1, ENSMUSG00000069136, Ehmt1, Traf2, Rxra, Ntng2, 6530402F18Rik, Ttll11, Zbtb6, Wdr38, ENSMUSG00000085755, Arl5a, A430018G15Rik, Acvr1, Upp2, Wdsub1, Baz2b, ENSMUSG00000086603, Rbms1, Mir7224, Ssb, Sp5, Dlx2, Cerkl,
Zswim2, Or5m3b, Phf21a, Ttc17, 2810002D19Rik, ENSMUSG00000083306, Cd44, Bdnf, Arhgap11a, ENSMUSG00000103562, Bub1b, Ino80, Itpka, Trpm7, Snrnp200, 1810024B03Rik, Snrpb, Plcb4, Dtd1, Psmf1, Tbc1d20, Asxl1, 2500004C02Rik, Edem2, Cnbd2,
Chd6, Srsf6, Dnajc5, Zfhx4, Actrt3, Pcdh18, Naa15, ENSMUSG00000104166, Tsc22d2, Selenot, Mfsd1, Kpna4, Gm24150, Tmem144, Khdc4, Hax1, Gm19710, Dennd4b, Chtop, Snx27, Tuft1, ENSMUSG00000085250, Zfp687, ENSMUSG00000085956, H4c14,
Gm38227, ENSMUSG00000095260, Tbx15, Lrig2, ENSMUSG00000105659, Gm43329, Dennd2d, Dph5, A930005H10Rik, Gm15399, Pitx2, Aimp1, Tbck, Ube2d3, 4930539J05Rik, Nfkb1, Bmpr1b, Pkn2, Gm43646, Sh3glb1, Ddah1, Wls, Sdcbp, Tox, Gm11823,
Cpne3, Map3k7, ENSMUSG00000087049, Rngtt, Gm11934, Bag1, Chmp5, Ubap1, Tln1, Creb3, Nans, Musk, Ecpas, Hsdl2, ENSMUSG00000082432, Psip1, Gm13286, ENSMUSG00000086074, Fggy, Cyp2j9, Usp1, Osbpl9, Mob3c, Eif2b3, Nfyc,
Ago3, Zfp362, Kpna6, Srsf4, Phactr4, Nudc, Extl1, Rsrp1, Pnrc2, ENSMUSG00000101493, Tnfrsf1b, Zfp933, ENSMUSG00000083473, Fbxo6, Spsb1, Phf13, AW011738, Cdk6, Fzd1, Sema3a, Pclo, Rsbn1l, A630072M18Rik, Gm42660, Gsap,
Hycc1, Galntl5, Dnajb6, ENSMUSG00000053121, Khk, Fam53a, ENSMUSG00000097271, Slc2a9, Gm42552, Gm42981, Med28, Stim2, Smim14, Gm43552, ENSMUSG00000107195, Gm43323, Atp8a1, Gm5108, Fryl, Spata18, Hopx, ENSMUSG00000087541, Btc, Mrps18c, Helq,
Gm43511, Hsd17b11, Gbp9, Gbp8, Gbp4, Lrrc8d, Dipk1a, Acads, Vsig10, ENSMUSG00000072688, Gm5563, Oas1a, Setd1b, Gm43813, Cdk2ap1, Clip2, Gm42884, Bcl7b, Ywhag, Srrt, Cops6, Trappc14, 6330418K02Rik, Rac1, Zkscan5,
Ubl3, Brca2, Rfc3, Nxph1, Phf14, Mdfic, Cald1, Tbxas1, Slc37a3, Rab19, Malsu1, Tra2a, Hnrnpa2b1, Kbtbd2, ENSMUSG00000108080, Abcg2, Cct7, Pradc1, 1600020E01Rik, ENSMUSG00000097693, 1810044D09Rik, Xpc, Lsm3, Prickle2, Gm44439,
Trnt1, Il17rc, Raf1, Cxcl12, Rad52, ENSMUSG00000097831, Ccdc77, Gm5112, Rad51ap1, Ferry3, 2310001H17Rik, Gm47861, Magohb, Dusp16, Cdkn1b, Lockd, Bhlhe41, Sinhcaf, Zfp524, Fiz1, Gm44973, Gm20715, 1810019N24Rik, Dhx34, Gng8,
ENSMUSG00000108671, Ppp5c, Ppp1r37, Gemin7, Egln2, Eid2b, Gm44699, Zfp14, Zfp260, Lsr, Fam187b, ENSMUSG00000097509, Zfp939, ENSMUSG00000046372, Zfp141, Klk8, 2310002F09Rik, Nr1h2, Nav2, Mphosph10, Mcee, ENSMUSG00000087834, Zfp710, Sema4b, Ap3b2,
Me3, ENSMUSG00000092071, Ankrd42, Gm37008, Capn5, Tead1, Gm44652, Mettl9, ENSMUSG00000053358, Kctd13, Kat8, Bag3, Chst15, Fgfr2, Ctbp2, Ebf3, Pwwp2b, Echs1, Irf7, Pnpla2, ENSMUSG00000074357, ENSMUSG00000100706, Vegfc, Fbxo8, Nat2,
Psd3, Atp13a1, Zfp866, Pgls, Il15, Elmod2, ENSMUSG00000074215, Trmt1, Nacc1, Nfix, Tnpo2, Vps35, Orc6, Dnaja2, Brd7, Gm6658, Rbl2, Gm15890, Nlrc5, ENSMUSG00000097194, Cfap263, Gm39234, E2f4, Pard6a, Acd,
Slc7a6os, Prmt7, Cyb5b, Psmd7, Zfp1, Cfdp1, Maf, Gse1, Arv1, Ttc13, Sipa1l2, Gm32856, Gm10717, Arhgap42, Endod1, Pin1, Icam5, Mir1900, Gm47079, Zbtb44, Stt3a, Gm26787, Zfp202, Mir100hg, ENSMUSG00000111462,
Oaf, Vps11, Gm24166, Tagln, Zc3h12c, Snx33, Islr, ENSMUSG00000052143, Glce, Mir5133, Map2k1, Usp3, Nedd4, Tmod3, Cox7a2, Phip, Zic1, Plscr4, Dipk2a, Mrpl3, Dcaf1, Rbm15b, Ccrl2, Cmtm6, Tgfbr2,
Myd88, Gm47122, Mir1198, ENSMUSG00000081461, Med14, Gm14634, Gm14636, Septin6, Utp14a, Atp11c, Prkx, Il1rapl1, Igbp1, Taf1, Ercc6l, Pbdc1, Magt1, Chm, Slc25a53, Rbm41, ENSMUSG00000081568, Vcf2, Huwe1, Acot9, Mbtps2,
Ctps2, Gemin8
